GO term: biofilm matrix disassembly
Species: Rattus norvegicus
Database: Gene Ontology annotations
Description: A process that results in the disassembly of a biofilm matrix.
Identifier: GO:0098786
Parent terms: is a extracellular matrix disassembly; is a biofilm matrix organization
Aspect: biological process
Evidence codes: ISO sequence orthology; ISS sequence or structural similarity

Genes annotated directly (1):
- Ctsg (cathepsin G): involved in, ISS; ISO
